Organism: Homo sapiens
Source: ChEA3 tissue library, lung
Content: genes co-expressed with the factor in samples of this tissue

Co-expressed genes (300):
GCM1, SLC25A48, KB-1980E6.2, ZNF66, CTD-2062F14.2, SYCP3, CDKL1, ALG14, FAM76A, CELF5, RPS2P45, RP11-628J14.1, LYPD4, NIFKP4, RND2, EMX2, SFI1, RP1-296G17.3, AC074141.3, MSX1, RPS3AP46, ZNF285, OPRK1, AFMID, RP11-350G24.2,
FOXB1, RP1-34L19.1, DPP6, NOVA1, OR8B5P, FAM110D, BCL10, RIPPLY3, ZNF284, DSTNP1, CCNDBP1, USP27X, PCDHGB6, SLC4A1, RP5-928E24.4, TBR1, ZNF414, BROX, FANCD2, IBA57, FKBP9P1, AC008686.1, ZNF688, IL1RAPL1, AC002429.5,
GPLD1, AC083899.1, AC004386.4, LGI1, CRB1, SYT12, SLITRK2, RPLP0P2, GRIA4, SLC26A4, ADRB1, RP11-503N18.5, ADAMTS18, PPIAL4G, TMPRSS11B, MTHFD2P1, PEAK3, AMER3, ABC7-42418200C9.1, PPIL6, DLX6, RHD, TEDDM1, HS3ST3B1, FUT2,
ZNF286B, GPR35, AC091493.1, CSF2RA, MOBP, POM121L9P, HINT3, CELF4, STAR, ARK2C, IFNL3P1, BPNT1, MDGA2, NT5DC3, UBTFL11, LRRC4C, TCEANC, DNAJB5P1, ADPRHL1, ANKS4B, RAD52, RP11-123C21.2, AICDA, SCLY, ZNF492,
LILRA5, SERAC1, GAN, ATP8A2, HTATSF1P1, MS4A10, PAK5, CPEB1, ASGR1, FIS1, MYH7B, DAW1, KLLN, CICP27, MIR9-1HG, TRMT9B, SLC13A1, BAG4, SPMIP5, CRIPT, RP11-324H7.1, DCAKD, SCUBE1, TLCD2, SLC30A7,
KXD1, ICA1L, ZNF578, CTC-479C5.12, SLC15A1, ZNF320, CFAP251, PPARA, RP11-638L3.4, MAPKBP1, TMEM41A, RP11-329N22.2, PCDHB1, PCBD2, TTC39C, RASA4B, FGF12, PSD4, SUZ12P1, USF1, MICA, CNR2, RP11-820K3.2, SALL4, NEK8,
GABBR2, RP11-484L7.1, FOXP2, ZSWIM1, SRGAP2B, SCRG1, CCNC, HMGN1P14, RPL32P3, KLF15, UBE3D, EFR3B, SLC5A5, MARVELD3, EBF1, IL5RA, RNF150, CCL16, SENP2, PDZD7, GPR83, ZNF268, SKIDA1, CDH4, DPF3,
NKAP, ZNF280B, NOVA2, NPAS3, TRIM72, ARIH1, RSRC1, PLAG1, SULT1A1, PTGIR, EEF1A1P31, C2orf68, ZNF70, NTNG2, ZNF333, KCNJ3, GDF7, SLC60A2P1, KCNMB4, TERF2, ERLIN2, RP5-994D16.11, RPS6P21, PXYLP1, RBBP8P1,
CDK19, PPM1N, ANKRD34A, ZNF483, FOXI2, GPATCH2, NUGGC, FBXO48, KIF3B, BLTP3A, MAS1, OSTM1, AC092638.2, CACNA1A, RP11-722G7.1, TCEANC2, FBXL17, SLC29A4, MSI1, ARID3A, CRX, UBTFL9, NPFFR1, CNGB1, RP11-451G4.2,
LMOD2, SLC48A1, RP11-350E12.5, SLITRK1, ADNP, CCDC170, GDPGP1, NKX3-1, LRRC37A, DAND5, RP11-566K19.12, ZNF3, FEM1A, PIGX, E2F3P2, CNKSR2, FGF18, TFAP4, STRN3, AC013470.8, AQR, PCSK6, CAMK2B, CACNA1E, SIAE,
PGBD4, METTL16, C1orf174, TTI2, SLC25A16, GDF11, TIPE1, RRN3P3, AC004019.10, RP11-252A24.2, ANKRD62, PCNX2, PITX1, ELAVL3, HNF1B, LASP1NB, LRRC2, AFF2, U2AF1L4, RP11-333E13.4, HNRNPA1P40, MEIOC, AP1S3, C5orf63, LMO3,
OR7E148P, PRKN, MEMO1, SEC63P2, CTD-2026D23.1, ST8SIA1, EXOSC6, HSP90AB7P, C6orf132, AKIP1, FMR1, BCDIN3D, RP11-162D9.1, ZNF969P, SLC25A45, MIGA1, RBM22P2, OAZ3, SPATA17, MOGAT3, C2orf69P4, RP11-561G1.3, IPO5P1, RBM20, TIMM50

Transcription factor: SIX3 (SIX homeobox 3)
